# TIAM2

Organism: Homo sapiens
Source: miEAA, NPInter precursor

microRNAs (2):
- hsa-mir-107
- hsa-mir-216b
